Organism: Homo sapiens
Source: ChEA3 tissue library, prostate
Content: genes co-expressed with the factor in samples of this tissue

Co-expressed genes (300):
C5AR2, RP11-307A17.2, TRIM72, CACNA1A, CA5A, NPFFR1, SAG, ZNF713, PGBD4, ZNF8, TRMT9B, RP5-1000K24.2, TCEANC2, CCDC30, CACNG8, SLC7A14, HINFP, ZBTB8A, RNF125, SPN, KIF6, TMEM236, ZNF347, PCDHA4, CYB5R5,
ZNF527, CSF2RA, RPS6KA5, NIBAN3, ZKSCAN3, BCAS4, ZNF665, LRRC57, TCF23, CFAP97D1, OPRD1, TSLIG3C, TRIM73, ZNF774, MCF2L2, ZNF793, ALG14, IL12RB1, KIR3DX1, CTD-2521M24.4, FCAR, C4orf36, CTCFL, MYO15A, FAM227A,
TMEM266, EYS, SLC24A4, ZNF554, ZNF101, MYCBPAP, MEFV, AP4S1, P2RX5-TAX1BP3, MAS1, USHBP1, ZNF556, RILPL1, GALR1, ZNF234, ANKS4B, NMNAT1, SLC35E3, C2orf81, MTO1, RP11-111M22.2, SLC14A2, SLC4A8, HCAR1, ACBD7,
ZNF850, ZC3H12D, ZNF506, OLA1P3, DRAXIN, ATCAY, TSPAN10, C4BPB, KIAA2012, KLHL6, WDR31, TOGARAM2, NANOG, ZNF382, OR7D2, C2orf92, DAPK2, MORN3, ZNF383, RAD51D, LRMDA, KLRD1, ZNF674, HELB, CRYBB2P1,
PLA2G4C, PCDHB1, FAM221A, RP11-153M7.3, ABCC9, IKZF3, KLHL33, FOXL2NB, ZNF283, LRRC74B, MACROD2, C5AR1, ST8SIA5, DRC8, SLFN12L, AL023806.1, ODF2L, TNFRSF9, RP11-169L17.3, RP11-455G16.1, SLC1A6, TRAPPC2, CFAP74, ITK, PDE4C,
HYKK, WHAMMP3, GADL1, CCDC122, PTGES3L, ORAI2, TAF8, LINC02210, STK33, ZNF200, C12orf76, CFAP221, CHST6, TCAF2, PDE6A, GNRHR2, HERC2P8, ZNF70, MYLK3, PPP5D1P, ARL10, ZNF519, CHST12, SLC27A5, GABPB2,
ZNF670-ZNF695, DCDC1, AC008072.1, RP11-10O17.1, MRPS17P1, AC156455.2, CCR4, TLCD2, ZNF788P, CASP10, MOGAT3, RNFT2, SCRG1, XKR4, IDO2, AGO3, UBXN2A, HERC2P5, ZNF891, TTC7B, STRC, C8orf34, LAIR1, EPPIN, KCNV1,
ORC4, ZC3H11D, UPB1, ALG11, RP11-286N22.8, AK9, RHD, A1BG, ASPA, SLC28A2, ABRAXAS1, INPP5B, SLC60A2, EFCAB6, DNAAF1, ACOT11, CMSS1, ATP10B, GPR155, WTIP, TMEM213, FAM228B, ZNF660, CATSPERG, CTC-281F24.3,
AP1M1, ACKR2, SLC9A4, HAMP, RYR3, MGAT4C, CYB5R4, PARP15, ZNF333, TEX9, TMC2, MAGI2, LIN28A, KCNJ5, LRRD1, KLF8, RILPL2, ABCA9, ATP1A4, FBXO48, NOS1, RP11-484L7.2, SPEF2, TPH2, TMEM116,
GLIPR1L2, ZNF19, ZDHHC15, PEAK1, GPALPP1, ZNF445, ASB3, KYNU, SHC4, MED9, TMEM182, KCNE4, ABCB5, MTRFR, GIPR, GPR137C, CCDC125, F2RL3, GEMIN6, DPY19L2P2, ZBTB25, MOBP, COL28A1, ACSF3, CRX,
WDPCP, ABHD12B, NKAP, TMEM45A, PDZD7, SULT1B1, RP11-74M13.4, CTD-2554C21.2, GYG2P1, ADAMTSL3, C15orf40, ANKLE1, MIPOL1, RNF115, SSTR2, USP33, ZSCAN5A, ZNF667, KIAA1328, PRDM7, BCAS3, HTN1, GSG1, FAM241A, RPAP2,
PAAF1, GTF2IRD2, MORC4, AC073065.3, NUGGC, RBM22P2, CYP27C1, SFI1, CSTPP1, L2HGDH, FGF13, CAPS2, ZNF26, RP11-229P13.2, TCTN1, SHISA9, CHRNA7, ZNF611, OPHN1, RP11-308D16.2, FAM47E, ZNF557, LRRC2, TMEM106A, HIF3A

Transcription factor: ZBTB8B (zinc finger and BTB domain containing 8B)
